# mmu-miR-491-5p

Organism: Mus musculus
Source: DIANA-TarBase v9

Targets supported by HITS-CLIP (11):
- Cox8a (cytochrome c oxidase subunit 8A)
- Csnk1g2 (casein kinase 1, gamma 2)
- Klf5 (Kruppel-like transcription factor 5)
- Mtrex (Mtr4 exosome RNA helicase)
- Ppp4r3a (protein phosphatase 4 regulatory subunit 3A)
- Ppp6r1 (protein phosphatase 6, regulatory subunit 1)
- Rnf111 (ring finger protein 111)
- Sec24c (SEC24 homolog C, COPII coat complex component)
- Sema4d (sema domain, immunoglobulin domain (Ig), transmembrane domain (TM) and short cytoplasmic domain, (semaphorin) 4D)
- Spen (spen family transcription repressor)
- Tuba4a (tubulin, alpha 4A)

Targets supported by qCLASH (1):
- Grk1 (G protein-coupled receptor kinase 1)
